pericentric heterochromatin
Macaca mulatta, Gene Ontology annotations

Heterochromatin that is located adjacent to the CENP-A rich centromere 'central core' and characterized by methylated H3 histone at lysine 9 (H3K9me2/H3K9me3).

Identifier: GO:0005721
Synonyms: centric heterochromatin; centromeric heterochromatin
Parent terms: is a heterochromatin; part of chromosome, centromeric region
Aspect: cellular component
Evidence codes: IBA biological aspect of ancestor; IEA electronic annotation

Genes annotated directly (11):
- A0A5F8AB41: is active in, IBA
- ATRX (ATRX chromatin remodeler): is active in, IBA | located in, IEA
- CBX1 (chromobox 1): is active in, IBA | located in, IEA
- CBX3 (chromobox 3): is active in, IBA
- CBX5 (chromobox 5): is active in, IBA | located in, IEA
- G2E3 (G2/M-phase specific E3 ubiquitin protein ligase): is active in, IEA
- HELLS (helicase, lymphoid specific): located in, IEA | is active in, IBA
- LOC695847 (chromobox protein homolog 3-like): is active in, IBA
- SIRT6 (sirtuin 6): is active in, IEA
- SUV39H1 (SUV39H1 histone lysine methyltransferase): located in, IEA | is active in, IEA
- SUV39H2 (SUV39H2 histone lysine methyltransferase): located in, IEA | is active in, IEA

Genes annotated directly: located in, IEA (25):
ESCO2, KDM4A, ZNF618, MACROH2A1, CENPC, CFDP1, KMT5C, EZH2, SMARCA5, UHRF2, KDM4D, ZNF512, KDM4B, DNMT1, SNAI1, CHRAC1, BAZ1B, BAZ1A, CENPA, LRWD1, CENPB, IKZF1, NCAPD3, INCENP, FLYWCH1
